# sulfur oxidation

Organism: Homo sapiens
Source: Gene Ontology annotations
Aspect: biological process
Evidence codes: IDA direct assay; IEA electronic annotation; ISS sequence or structural similarity

The chemical reactions and pathways resulting the addition of oxygen to elemental sulfur.

Genes annotated directly (4):
- FMO2 (flavin containing dimethylaniline monoxygenase 2): involved in, IDA PMID:11744609
- FMO1 (flavin containing dimethylaniline monoxygenase 1): involved in, IDA PMID:15144220
- MICAL2 (microtubule associated monooxygenase, calponin and LIM domain containing 2): involved in, ISS; IEA
- MICAL1 (microtubule associated monooxygenase, calponin and LIM domain containing 1): involved in, ISS; IEA

Identifier: GO:0019417
Synonyms: sulphur oxidation
Parent terms: is a sulfur compound metabolic process
